Organism: Homo sapiens
Source: Harmonizome dataset TISSUES Curated Tissue Protein Expression Evidence Scores
Set type: tissue
Association: protein-tissue associations by integrating evidence from manual literature curation
Measurement: association by literature curation

Genes (26):
OBSCN, ADCY5, ZFP28, CAMK2D, NCOA1, HHATL, RPL3L, PDE4DIP, MYLK3, TNNT2, FKBP1B, STOML2, ATP2B4, MEF2D, SLC16A12, KCNA7, TTN, RYR2, NEBL, TNNI3, PDE3A, TRIM55, GJA1, FHL2, TNNC1,
NOS2

Gene list: cardiac muscle
The principal muscle tissue of the vertebrate heart made up of striated fibers that appear to be separated from each other under the electron microscope but that function in long-term rhythmic contraction as if in protoplasmic continuity. (BRENDA Tissue and Enzyme Source Ontology, BTO_0000199)
